PMC7299312-pgen.1008601.s013.xlsx-Up E2 NUP EndoI Endo IV-Unnamed 3
Homo sapiens, Enrichr library Rummagene signatures

Study: PMC7299312
Set type: gene sets mined from supplementary tables of open-access papers
Resource: https://rummagene.com/

Labelled up (13):
ARL4C, CADM1, CCBE1, CD34, CD68, CTSD, IRS1, NPC1, PLIN2, PLTP, SLC47A1, SLC47A2, ULK4
